Human alphaherpesvirus 1 helicase-primase helicase subunit (gene: UL5)
Homo sapiens, Enrichr library Virus-Host PPI P-HIPSTer 2020

Set type: human proteins that interact, or are predicted to interact, with a virus or viral protein
Resource: http://phipster.org/

Genes (32):
ABCB1 ABCB11 ABCB4 ABCB8 ABCC1 ABCC5 ABCC8 ABCG4 ABCG8 ARHGEF4 ATM BRCA1 CBX5 CFTR ELAVL1 GAPDH GRB2 SFN SRC STAT1 STAT3 TAP1 TAP2 TP53 UBC
VCP YWHAB YWHAE YWHAG YWHAH YWHAQ YWHAZ
